# Fructose Metabolism

Organism: Mus musculus
Source: PathWhiz, Enrichment Map gene sets
Note: members projected from human orthologs

Genes (3):
- Gpi1 (glucose-6-phosphate isomerase 1)
- Hk1 (hexokinase 1)
- Sord (sorbitol dehydrogenase)

Identifier: PW002390
